Gene set: GOBP_HOST_MEDIATED_MODULATION_OF_INTESTINAL_MICROBIOTA_COMPOSITION
Species: Homo sapiens
Database: MSigDB 2026.2.Hs, GO biological process
Description: host-mediated modulation of intestinal microbiota composition
Exact source: GO:0048874

Members (9):
CARD9, CX3CR1, LRRC19, MUC2, NAPEPLD, NLRP6, NOD2, SPRR2A, ST6GALNAC1
